CCR2
Homo sapiens, Harmonizome dataset Pathway Commons Protein-Protein Interactions

chemokine (C-C motif) receptor 2. This gene encodes two isoforms of a receptor for monocyte chemoattractant protein-1, a chemokine which specifically mediates monocyte chemotaxis. Monocyte chemoattractant protein-1 is involved in monocyte infiltration in inflammatory diseases such as rheumatoid arthritis as well as in the inflammatory response against tumors. The receptors encoded by this gene mediate agonist-dependent calcium mobilization and inhibition of adenylyl cyclase. This gene is located in the chemokine receptor gene cluster region. Two alternatively spliced transcript variants are expressed by the gene. [provided by RefSeq, Mar 2009] (NCBI Entrez Gene Database, 729230)

Link: http://www.ncbi.nlm.nih.gov/gene/729230
Set type: interacting protein
Association: protein-protein associations from low-throughput or high-throughput protein-protein interaction data
Measurement: association by data aggregation

Genes (13):
ARRB1, JAK2, CCL2, GRK2, CCL8, TPST2, CCL13, CCR5, CCL11, GRK6, TPST1, CCL7, CCL16
